laminin-2 complex (GO:0005607)
Homo sapiens, miEAA, GO Annotations indirect mature

microRNAs (6):
- hsa-miR-125a-5p
- hsa-miR-16-5p
- hsa-miR-193b-3p
- hsa-miR-335-5p
- hsa-miR-500a-3p
- hsa-miR-760
